GO term: mitogen-activated protein kinase kinase binding
Species: Gallus gallus
Database: Gene Ontology annotations
Description: Binding to a mitogen-activated protein kinase kinase, a protein that can phosphorylate a MAP kinase.
Identifier: GO:0031434
Synonyms: MAPKK binding
Parent terms: is a protein kinase binding
Aspect: molecular function
Evidence codes: IBA biological aspect of ancestor; IEA electronic annotation

Genes annotated directly (4):
- DAB2IP (DAB2 interacting protein): enables, IEA
- KSR1 (kinase suppressor of ras 1): enables, IEA
- KSR2 (kinase suppressor of ras 2): enables, IEA
- TRIB1 (tribbles pseudokinase 1): enables, IBA; IEA
